Gene set: r9 part of spinal trigeminal nucleus, interpolar part
Species: Mus musculus
Database: Enrichr library Allen Brain Atlas
Set type: genes expressed above or below the brain average in a brain structure
Resource: http://www.brain-map.org/

Up-regulated or higher (301):
Glod5, Slco1c1, Lyg1, Spata22, Mat1a, Trpm2, Gp2, Cd38, Chrng, Ak8, Pld5, Pax8, Cd274, Ccdc82, Septin10, Sh2d4a, Nfam1, Dpys, HIST2H2BF, Tc2n, Hmx1, Elovl2, Bdkrb2, Nod2, Cyp26b1,
Nkiras2, Sned1, Mos, Tomm40, Osgepl1, Ctsk, Afm, Asb6, B3galt5, Gimap1-gimap5, Aspg, Tsc22d4, Higd1a, Fbln7, Gxylt1, Chic2, Fndc7, Nat10, C14ORF39, Cldn17, Erbb2, Fbxo5, Zkscan2, Gldn, Hoxc6,
Adam7, Slc34a1, Btbd16, N4bp2, Adgre5, Mrap2, Rnase11, Rabep2, Gpr183, Fyttd1, Stat5a, Utp6, Scube3, Polm, Cfd, OR2T8, Ing5, Guca2a, Atg16l2, Fam171a2, Hoxa2, Adam9, Slc36a4, Adamts5, Eaf1,
Cmc1, Gas2, C11ORF73, Capg, Tcaf2, Crlf2, Sall3, Chrne, Rgsl1, Vwa5a, Spice1, E2f4, Gsc, Pold3, Zfp128, Gk2, Rtp1, Rrh, Hoxb5, Glyat, ZNF729, Fbxo24, Ptpn7, Zfp654, Oit3,
Ankrd33, Aanat, CYP4F8, Gpr108, Fbxo46, Tmem171, Bcl7b, Vars2, C9ORF89, Nmu, Hmgcll1, Taf1d, Hibch, Cd22, C16ORF54, Rin2, Troap, Ptgfr, C5ORF47, Lyzl6, Hepacam, Glud1, Nod1, Fbxo36, Rnaseh2a,
Dcaf10, Ppwd1, Foxd1, Zup1, Septin14, Rarres1, Lpcat2, Krt81, Xkr9, Rab32, Hoxc4, ZNF764, F2rl2, Gemin7, Nubp1, Reep4, Dusp28, Cenpl, Ikzf1, C18ORF21, Cbx1, Zfp24, Pik3cg, Espnl, Atp1a4,
ZNF438, Gfus, Sema5b, Hormad2, Cdkn2aip, Or6b1, Dnase1, Arpc1b, Poc5, Zfp511, Pkmyt1, Shld2, Impdh1, Nbeal2, Tmprss5, Sfmbt2, Morc4, Plcd4, Ubxn7, Itgb1bp2, Taf13, Bpifb4, Nat9, Shh, Cpvl,
H2aj, Kcnip1, C9ORF171, Slc22a8, Ebf1, C7ORF31, Pcdhb2, Tlr7, Cblif, Prox2, Sart1, Baz1a, Sit1, Tmed6, Gna13, Prkd1, Hjv, Alms1, Spata9, Il17d, Cyp2r1, Agtrap, Mmp25, Eci2, Tnni2,
Tbc1d2, Caskin2, St6galnac1, Ccdc121, Gen1, Ubtd1, Gabra2, Adam32, Faf1, Rgs10, Slc25a30, Ddit4, Gbx1, Ca13, Ikzf4, Litaf, Engase, Hsd17b1, Ptrh1, Ldlrap1, Kcnq4, Dmrt3, Nectin4, Jakmip2, Cdh3,
Cdx2, Cfap263, Timm17a, Wnt1, Slc44a1, Rhof, Ankrd16, Ephx3, Golt1a, Elmod2, Zmat1, Ccdc68, Nr1h2, Pdlim2, Adap2, Fut7, Hoxb2, 2510039O18Rik, Agtr1a, Ints2, Paqr3, C15ORF48, Shroom2, Cnfn, Slc11a2,
Stil, Ccr5, CST9L, Mc4r, Il21r, Trim29, Galnt6, Kat2b, Sspo, Trmt2b, Rilp, Klhl21, Cited1, Nt5dc1, Nfe2l2, ZNF384, Kirrel1, Tns4, Pwwp3a, C9ORF173, Tnni1, Lsm1, Aass, Thg1l, Pfkfb1,
Unc5b, Arsi, Hoxb6, Entpd1, Rab38, Tbx20, Plin4, P2rx3, KIAA1919, Tifa, Adcy4, C11ORF70, Pphln1, Entpd3, Slc40a1, Samd4, ZNF559-ZNF177, SERPINB1, Chrna1, Or51i2, Ghrh, Tas1r3, Pla2g12a, Evi2a, Txlng,
Mpz

Down-regulated or lower (300):
Dcc, Abl2, Ablim3, Acer3, Acyp1, Adipoq, Agr2, Agr3, Aknad1, Aldh6a1, Amt, Angptl1, Antxr1, Arcn1, Arhgap20, Arid3b, Armcx2, Atad1, Atg13, Atp6v0d1, Atp6v1f, Rad54l, Atxn7l1, Avpr1a, Baiap2,
Barx2, Bbs4, Bbs9, Btbd7, C12ORF10, C3ORF33, C7ORF43, Camsap2, Cbx7, Cby1, Ccdc117, Ccdc28a, Ccdc97, Ccnj, Ccnl1, Cd63, Cd69, Cdk5, Cgref1, Churc1, Cnpy4, Col6a2, Commd10, Commd3, Comt,
Cpa3, Cpxm2, Crhbp, Crtc3, Csnk1e, Ctns, Cxxc4, Cyb5r4, Cyc1, CYP4F22, Dapk2, Dcaf12, Dcaf13, Dctn3, Dctn4, Ddx39a, Dgkg, Dhx30, Dnajc4, Dohh, Dvl1, Dym, Dync2li1, Ect2, Eef1b2,
Egfl7, Eif2s1, Eif4e2, Eif5a, Elf1, Enox1, Epcam, Ergic1, Erp44, Esco1, Exosc7, Fam110a, Fbxw11, Fcf1, Fcgr2b, Fem1b, Fermt2, Ferry3, Fgd5, Fhip2a, Fibin, Fmo1, Ftsj3, Gabra1, Gamt,
Gigyf2, Glt6d1, Gmeb1, Gpat3, Gpr142, Gps1, Gramd1a, Grip1, Grn, Gtf3c2, Hbs1l, Herc1, Hey1, Hsd17b10, Hsp90aa1, Il1rapl1, Il4, Inha, Ipo5, Ivns1abp, Katnal1, Kbtbd2, Kbtbd7, Kcnmb4, KIAA1751,
Kif23, Klhl20, Lin37, Llgl2, Lrrc10, Lrrc8d, Lrrn3, Lyrm4, Marchf10, Matn4, Mau2, Mcfd2, Mcm4, Mcrip1, Mdm4, Me2, Mea1, Med27, Mis12, Mlycd, Morn4, Mrpl35, Mttp, Ncoa3, Ndel1,
Ndufs4, Nectin2, Nedd8, Nhlh2, Nin, Nme7, Npas1, Npepps, Nr2c1, Nr2c2, Nrarp, Nubp2, Nudc, P4ha1, Pa2g4, Pank1, Park7, Pcbp4, Pcdh1, Pcgf1, Pdcd6, Pgrmc2, Phf13, Phyh, Pik3c2a,
Pik3c2g, Pik3ip1, Pip4k2b, Pkm, Pmm2, Poll, Pomgnt1, Ppp1r11, Pprc1, Prkra, Prox1, Prr12, Ptges2, Ptgs2, Ptk2, Ptprn2, Ptpro, Rab11fip3, Rab1a, Rac3, Rarg, Rc3h1, Rcor2, Rhbdl1, Ripk3,
Rnasek, Rpap3, Rpl11, Rpl31, Rps21, Rps3, RSPH3, Rspo1, Rtl6, S1pr1, Samd5, Sap30bp, Selenow, Sema3c, Sema6c, Senp2, Serac1, Setx, Sil1, Sirt1, Slc16a13, Slc1a3, Slc25a27, Slc25a32, Slc25a42,
Slc26a7, Slc6a20b, Snap29, Snx6, Soat1, Spats2, Spcs1, Sqle, St18, St3gal4, St6gal2, St6galnac5, Stat6, Stk16, Stx5a, Syngr1, Syt9, T, Tbc1d10c, Tbc1d13, Tef, Tfam, Tfap2c, Tfcp2l1, Tgds,
Tgfb1, Thsd1, Tigd2, Tmbim6, Tmco6, Tmed3, Tmeff2, Tmem176b, Tmem183a, Tmem201, Tmprss4, Tmtc3, Toe1, Tpst1, Trpt1, Tsga13, Tsku, Tsnax, Tspan11, Tspan33, Tubgcp3, Tusc3, Ube2a, Ube2k, Upb1,
Upf1, Use1, Usp4, Utp15, Vamp4, Vps11, Vps26a, Vti1b, Wdr26, Wdr48, Wdr5, Wdr74, Wrnip1, Wwp2, Xtbd1, Xylt2, Zfp207, Zfp280d, Zfp410, Zhx1, ZNF236, ZNF25, ZNF286A, ZNF565, ZNF644
